GO term: protein transport along microtubule to kinetochore
Species: Schizosaccharomyces pombe
Database: Gene Ontology annotations
Description: Any process in which a protein is transported to the kinetochore along a microtubule.
Identifier: GO:0140210
Parent terms: is a protein localization to kinetochore; is a establishment of protein localization to chromosome; is a protein transport along microtubule
Aspect: biological process
Evidence codes: IMP mutant phenotype

Genes annotated directly (4):
- alp14 (microtubule polymerase alp14): involved in, IMP (has input klp6; has input klp5) PMID:25472718
- alp7 (kinetochore-associated protein Alp7): involved in, IMP (has input klp6; has input klp5) PMID:25472718
- klp6 (kinesin-8 family plus-end directed microtubule motor Klp6): involved in, IMP (has input dis2) PMID:25472718
- klp5 (kinesin-8 family plus-end directed microtubule motor Klp5): involved in, IMP (has input dis2) PMID:25472718
